# Intermediate Maple Syrup Urine Disease

Organism: Homo sapiens
Source: DisGeNET, curated associations
Class: Disease or Syndrome

Associated genes (5):
- PPM1K (protein phosphatase, Mg2+/Mn2+ dependent 1K): score 0.50; CTD, ORPHANET; 1 papers
- BCAT2 (branched chain amino acid transaminase 2): score 0.30; CTD; 1 papers
- BCKDHA (branched chain keto acid dehydrogenase E1 subunit alpha): score 0.30; CTD; 0 papers
- BCKDHB (branched chain keto acid dehydrogenase E1 subunit beta): score 0.30; CTD; 0 papers
- DBT (dihydrolipoamide branched chain transacylase E2): score 0.30; CTD; 0 papers

UMLS: C1621920
